Organism: Homo sapiens
Source: ChEA3 tissue library, liver
Content: genes co-expressed with the factor in samples of this tissue

Co-expressed genes (300):
FAM204CP, SULT6B1, ELOCP29, RP11-622A1.1, RPS15AP7, RP11-463C14.1, AK4P4, TRBV21-1, ZNF709, AC006335.2, ISCA1P3, AC009302.2, MRPS18CP4, RP11-68E19.1, RP13-650G11.1, RP11-776A13.2, AC009133.23, AC092566.1, XRCC6P3, ATP5PDP2, TRGVA, PABPC1P7, NT5CP1, RPS29P20, TEX46,
CD300LG, RPL22P19, RPL13AP17, TRBV10-1, NLRP14, RPL31P57, CTD-2550O8.7, RP11-517P14.7, AGGF1P8, RP11-175B9.3, AC096582.9, RP11-466C23.5, AL022345.10, OR52N4, CTB-63M22.1, RP11-307L3.2, BBS10, MTATP6P26, FBXL21P, TRBV3-1, TRBV4-2, RPL7AP4, CTD-2014N11.2, AC079354.6, RBMXL2,
RP11-710M11.1, CCDC87, FABP4, RP11-159F24.2, TRAJ22, RP11-206F17.2, HCFC2, RERGL, ALDH7A1, MAGOH2P, FAM185A, ZNF962P, NUMB, OR13D1, RP11-261C10.7, PRDX3P4, VKORC1L1, TRBV6-2, HTR7P1, TRMT10A, TSNAXIP1, PTP4A1P3, AK4P2, ALDH7A1P1, TRBV24-1,
RP11-740C1.2, HSPE1P25, PRSS37, TBX10, SUB1P4, DYNC1I2P1, HMGB3P24, AC009313.2, RP11-101E5.7, KRTAP5-6, RP5-901A4.4, LINC02914, THAP12P6, KCTD16, ZNF33CP, RANBP6, OR5D3, CTAGE14P, RP11-409C19.2, RP11-467H10.1, FBXO3, MOXD2P, RP11-454P7.1, GCSHP1, RP11-25C15.1,
PHF2, RNF217, CDNF, RP11-158C21.2, RP11-62H7.2, RP11-530I17.2, RP11-68D16.2, PSMC1P11, AC092570.3, ICE2P2, CICP3, RPL9P29, FAM47DP, CTD-2200P10.1, LRRC34P1, KRT33B, RP11-407N8.4, OR7E37P, TRBV2, WDR95P, RP11-572P18.2, RP11-511P7.4, RP11-296C13.1, IQCJ, RP13-75G22.1,
RP11-38O14.5, MRPS18BP2, LL0XNC01-116E7.1, RP11-1003J3.1, RP11-313H3.1, RP6-60B16.1, STATH, GNPATP, RP11-34P1.4, CYCSP5, CTD-2027I19.2, KB-1562D12.3, NIFKP8, RP11-216M21.9, OR5AR1, VN1R8P, RP11-60C6.6, RP4-654C18.1, OR2B4P, CTA-326K9.1, REG1CP, TRAV11, CTD-3018O17.5, CDX4, OR10T1P,
IFNA13, RP4-717M23.2, RP1-142F18.2, OR4D11, RP11-438N5.2, ZNF847P, OR4F14P, RP11-44N12.4, OR5AP2, OR10K1, ARF1P1, RP11-1K3.1, NR1H5P, SETP16, RP1-172N19.4, NMD3P2, DEFB125, RP11-807E13.2, RP11-29B11.5, RP11-203I16.7, ZNF734P, OTOP1, OR5D13, RP4-667H12.4, RP13-122B23.9,
RP11-55C6.1, TSEN2P1, IFNA14, MRPL15P1, YR211F11.2, KRTAP19-7, AC152010.1, LARP1BP3, PRELID3BP6, RP11-571E6.1, RP5-1158E12.2, RP11-758I14.2, OR2B7P, RP11-37J13.1, MRPL42P2, KRTAP25-1, TAS2R2, MTND5P33, ZNF479, RP11-14N4.1, OR4A2P, NF1P5, TPTE2P4, RP11-822E23.3, RP5-891H21.1,
TMPRSS11A, RP11-93L14.1, RMDN2, TMEM232, ZNF92P2, OR5D2P, BX682235.1, PPP1R10P1, NF1P1, RP11-28O3.1, VN1R6P, OR7G2, SPANXN2, MTCO3P43, OR2M5, ZNF354C, DEFB136, HSPD1P15, AC112220.2, CTB-161J7.2, ZNF658, PSMC1P4, SPATA31D2P, RP11-10F11.2, OR9R1P,
RP11-196G18.1, SLC6A5, RPL7AP58, RP1-107N3.1, OR2AS1P, OR10AK1P, RP11-344G13.2, ACTL9, CTD-2011G17.1, RP11-421N10.1, RP11-68D16.1, RRM2P4, RPS26P3, CTD-2342I9.1, RP11-345K9.3, RPL32P14, RP11-609L3.2, DUSP12P1, RP11-345E19.2, CTC-535M15.1, TRIM51HP, CTAGE16P, ASNSP6, LYPLA1P2, RLIG1,
RP11-746P2.6, RP11-312B18.1, TRAPPC2P2, OR4D6, FCRL4, TEX28, OR5BL1P, GOPC, CRYGA, RPA2P2, CYP4F36P, RP11-536P16.4, RP3-510O8.3, GCFC2, MTCO2P4, RP11-543F8.3, TRBV8-1, CTB-52I2.3, SYF2P1, OR8A2P, RP11-420H19.1, IFNWP9, MRPL19, EEF1A1P32, RP11-10A7.1,
MTND4P34, CICP26, RP11-307N16.7, RP6-127F18.2, LL0XNC01-221F2.2, HIGD1AP11, RP11-10F11.3, GLT6D1, CRYGC, RP11-566K19.9, XTBD1P3, AHCYP5, MTCO1P6, C1orf115, OR3D1P, PCNAP1, RP11-43A1.1, RP1-302D9.5, RP11-178L8.4, RP11-103C3.2, OR1A2, CTD-2336H13.1, ZSWIM2, OR7E15P, AMMECR1LP1

Transcription factor: ZNF214 (zinc finger protein 214)
